somatostatin secretion
Mus musculus, Gene Ontology annotations

The regulated release of somatostatin from secretory granules in the D cells of the pancreas.

Identifier: GO:0070253
Parent terms: is a peptide hormone secretion
Aspect: biological process
Evidence codes: IEA electronic annotation; ISO sequence orthology

Genes annotated directly (2):
- Cartpt (CART prepropeptide): involved in, ISO; IEA
- Npff (neuropeptide FF-amide peptide precursor): involved in, ISO; IEA
